Organism: Homo sapiens
Source: GenCC gene-disease validity submissions

Genes (1):
- ADAR (adenosine deaminase RNA specific): supportive (autosomal dominant, Orphanet) PMID:25243380 PMID:25604658

Disease: ADAR-related hereditary spastic paraplegia
Identifier: MONDO:0979273
